Organism: Bos taurus
Source: Gene Ontology annotations
Aspect: molecular function
Further genes annotated only to more specific terms: 1020
Evidence codes: IBA biological aspect of ancestor; IEA electronic annotation; IPI physical interaction; ISS sequence or structural similarity

Genes annotated directly (10):
- ANXA6 (annexin A6): enables, IPI with GUSB PMID:21672540
- EIF4E (eukaryotic translation initiation factor 4E): enables, ISS
- HACD2 (3-hydroxyacyl-CoA dehydratase 2): enables, IEA; ISS
- HDHD2 (haloacid dehalogenase like hydrolase domain containing 2): enables, ISS; IEA
- RPS19BP1 (ribosomal protein S19 binding protein 1): enables, IBA; IEA
- HACD4 (3-hydroxyacyl-CoA dehydratase 4): enables, IEA; ISS
- CAT (catalase): enables, IPI with UniProtKB:P07896 PMID:16781659
- MSR1 (macrophage scavenger receptor 1): enables, IPI with LAP3 PMID:11785981; IPI with UniProtKB:P04406 PMID:11785981; IPI with GAPDH PMID:11785981
- HACD3 (3-hydroxyacyl-CoA dehydratase 3): enables, ISS
- BTG1 (BTG anti-proliferation factor 1): enables, ISS

Genes annotated directly: enables, IEA (191):
OGG1 PEX5 FNIP1 RAD51 AXIN2 HSPA9 CNOT12 ERN1 APOE SNX12 TAL1 PLAUR HSPA6 NEDD4 NOTCH1 SRC CBS RBM47 RCOR2 KRT79 PRKCD NLRP1 PIAS1 MARCHF7 NOP14
TH HIF1A CNTNAP2 KMT2E HSPA5 ARRB2 ESR2 PHF6 PARP14 CBX4 TSPYL1 DHCR24 TARBP2 PRKCE MAP3K13 VSIR SPDL1 MCM8 PCNA PDGFRB WDR70 MID1 MCM10 FLCN TRAF4
TRAF2 TGFB1 APOA2 NPC2 HLCS NOXA1 KPNB1 TNKS2 FYN HDAC3 TBC1D12 MID2 SNCA APH1A ATG3 HAND1 YWHAH APBA3 MAP2K7 DTX3L MARCHF6 LAMP1 RYR2 PARK7 FNTB
LAPTM5 ATF7 DIS3L MSN CD4 HNRNPUL1 CYP1A2 POLD1 ABL1 CRK MMS19 LOC783879 RYR1 NR2E1 KDM4C NOD2 TSPAN33 HDAC10 SNW1 PLSCR4 ATF6 DAXX RCOR1 IL6R RELA
ANKMY2 PLCE1 SLC27A2 AXIN1 RFC4 EGFR RB1 TRIB3 ADRB2 KAT8 STBD1 MLEC TSPAN14 YWHAB JUND RAF1 TSPAN15 HDAC2 APOA5 PTGS2 PRMT8 ATP2A2 MCM2 STC2 HINFP
FNTA WWOX CSF3 SCNM1 TRIB1 HDAC6 ABL2 DVL1 CTNNBL1 APOA1 LONP2 MDM2 RASA1 USF1 ESR1 NR5A1 PRKCH SARS1 CD40 CUTA EHHADH PHLDB3 YES1 NOTCH2 SIRT1
RANBP9 MACROH2A1 ANK2 DNMT3L TFEB BRCA1 CASC3 SCARB2 TSPAN10 AR ZFHX3 JUN NDUFAF7 MLH1 ADORA2A HDAC1 EIF2AK3 LDB1 PCCA PRTN3 SUDS3 TULP3 BLZF1 PPP3CB RAC1
PYCARD KDM1A TBC1D14 PTEN ZFP36 PUS7 TNFAIP3 PARP9 RXRA PTPN1 TEP1 PEX7 MSH3 SCN5A GMPPA ANK1

GO term: enzyme binding
Binding to an enzyme, a protein with catalytic activity.
Identifier: GO:0019899
Parent terms: is a protein binding
Child terms with annotated genes: protease binding (71); adenylate cyclase binding (6); DEAD/H-box RNA helicase binding (6); kinase binding (419); phosphatase binding (114); thioesterase binding (6); acrosin binding (3); histone acetyltransferase binding (15); glutamate-cysteine ligase catalytic subunit binding (1); zymogen binding (5); lipase binding (7); histone deacetylase binding (77); phospholipase binding (13); small protein activating enzyme binding (1); ubiquitin-like protein ligase binding (168); ubiquitin-like protein conjugating enzyme binding (24); DNA topoisomerase binding (2); nitric-oxide synthase binding (6); GTPase binding (207); ATPase binding (45); RNA polymerase binding (52); DNA polymerase binding (12); histone methyltransferase binding (8)
